Gene class: Cell line expression cluster 3: Rhabdoid - Membrane components
Species: Homo sapiens
Database: Human Protein Atlas

Genes (129):
- CRISPLD1 (cysteine rich secretory protein LCCL domain containing 1)
- STX18 (syntaxin 18)
- LOC122539214 (Zinc finger protein LOC122539214)
- HES7 (hes family bHLH transcription factor 7)
- CTXND1 (cortexin domain containing 1)
- HOXC9 (homeobox C9)
- ABCA3 (ATP binding cassette subfamily A member 3)
- ADAP2 (ArfGAP with dual PH domains 2)
- GHR (growth hormone receptor)
- MRGPRX1 (MAS related GPR family member X1)
- ZFHX4 (zinc finger homeobox 4)
- FOLH1 (folate hydrolase 1)
- TECRL (trans-2,3-enoyl-CoA reductase like)
- ZNF236 (zinc finger protein 236)
- CEP78 (centrosomal protein 78)
- PCDH10 (protocadherin 10)
- CYP26A1 (cytochrome P450 family 26 subfamily A member 1)
- SLC26A7 (solute carrier family 26 member 7)
- GNAQ (G protein subunit alpha q)
- ARHGEF26 (Rho guanine nucleotide exchange factor 26)
- FLVCR1 (FLVCR choline and heme transporter 1)
- FAM110B (family with sequence similarity 110 member B)
- ENSG00000255439
- C8orf58 (chromosome 8 open reading frame 58)
- POLR3F (RNA polymerase III subunit F)
- IL17RC (interleukin 17 receptor C)
- ADCYAP1 (adenylate cyclase activating polypeptide 1)
- CNIH1 (cornichon family member 1)
- SAMD4A (sterile alpha motif domain containing 4A)
- GNG5B (G protein subunit gamma 5B)
- PI15 (peptidase inhibitor 15)
- IL17RE (interleukin 17 receptor E)
- C1QL4 (complement C1q like 4)
- PDE3A (phosphodiesterase 3A)
- RTL9 (retrotransposon Gag like 9)
- NECAB1 (N-terminal EF-hand calcium binding protein 1)
- ZNF611 (zinc finger protein 611)
- PCGF5 (polycomb group ring finger 5)
- NPFFR2 (neuropeptide FF receptor 2)
- ASPHD2 (aspartate beta-hydroxylase domain containing 2)
- CGRRF1 (cell growth regulator with ring finger domain 1)
- ELOVL4 (ELOVL fatty acid elongase 4)
- FAM156A (family with sequence similarity 156 member A)
- TNFRSF19 (TNF receptor superfamily member 19)
- DUSP19 (dual specificity phosphatase 19)
- ARMCX4 (armadillo repeat containing X-linked 4)
- ZDHHC13 (zDHHC palmitoyltransferase 13)
- SOX14 (SRY-box transcription factor 14)
- DNASE1L2 (deoxyribonuclease 1 like 2)
- CATSPERQ (catsper channel auxiliary subunit theta)
- PIP4P2 (phosphatidylinositol-4,5-bisphosphate 4-phosphatase 2)
- DMP1 (dentin matrix acidic phosphoprotein 1)
- BTBD9 (BTB domain containing 9)
- PCDH11X (protocadherin 11 X-linked)
- DZANK1 (double zinc ribbon and ankyrin repeat domains 1)
- UTP15 (UTP15 small subunit processome component)
- BCKDHB (branched chain keto acid dehydrogenase E1 subunit beta)
- SLC27A6 (solute carrier family 27 member 6)
- RPUSD3 (RNA pseudouridine synthase D3)
- KCNK4 (potassium two pore domain channel subfamily K member 4)
- MAMDC2 (MAM domain containing 2)
- GPR52 (G protein-coupled receptor 52)
- PTPN5 (protein tyrosine phosphatase non-receptor type 5)
- PNOC (prepronociceptin)
- DZIP1L (DAZ interacting zinc finger protein 1 like)
- MSH4 (mutS homolog 4)
- ARL13B (ARF like GTPase 13B)
- SYSRN (systirin, meiotic sister chromatid cohesion factor)
- FAM13C (family with sequence similarity 13 member C)
- MEOX2 (mesenchyme homeobox 2)
- NDUFC2-KCTD14 (NDUFC2-KCTD14 readthrough)
- SLC7A8 (solute carrier family 7 member 8)
- C8orf88 (chromosome 8 open reading frame 88)
- RTP1 (receptor transporter protein 1)
- SPOCK3 (SPARC (osteonectin), cwcv and kazal like domains proteoglycan 3)
- TRPC3 (transient receptor potential cation channel subfamily C member 3)
- PABPC4L (poly(A) binding protein cytoplasmic 4 like)
- PCDH11Y (protocadherin 11 Y-linked)
- ABCB10 (ATP binding cassette subfamily B member 10)
- DYNC2H1 (dynein cytoplasmic 2 heavy chain 1)
- ZNF804A (zinc finger protein 804A)
- CNTNAP1 (contactin associated protein 1)
- HOXC6 (homeobox C6)
- SPATA45 (spermatogenesis associated 45)
- OPLAH (5-oxoprolinase, ATP-hydrolysing)
- PCDH9 (protocadherin 9)
- ABCA10 (ATP binding cassette subfamily A member 10)
- OR1D2 (olfactory receptor family 1 subfamily D member 2)
- GUCY1A2 (guanylate cyclase 1 soluble subunit alpha 2)
- LAMC3 (laminin subunit gamma 3)
- ANKDD1A (ankyrin repeat and death domain containing 1A)
- ENSG00000248235
- GET1 (guided entry of tail-anchored proteins factor 1)
- NR2C1 (nuclear receptor subfamily 2 group C member 1)
- ANKRA2 (ankyrin repeat family A member 2)
- TMDD1 (transmembrane and death domain 1)
- GABRP (gamma-aminobutyric acid type A receptor subunit pi)
- BPNT2 (3'(2'), 5'-bisphosphate nucleotidase 2)
- CDHR4 (cadherin related family member 4)
- FRMPD4 (FERM and PDZ domain containing 4)
- VSIG10 (V-set and immunoglobulin domain containing 10)
- IGFL2 (IGF like family member 2)
- SCGB3A2 (secretoglobin family 3A member 2)
- GLP2R (glucagon like peptide 2 receptor)
- PRPH (peripherin)
- NCALD (neurocalcin delta)
- MDGA1 (MAM domain containing glycosylphosphatidylinositol anchor 1)
- IRS4 (insulin receptor substrate 4)
- IGSF22 (immunoglobulin superfamily member 22)
- SPRED1 (sprouty related EVH1 domain containing 1)
- FSTL5 (follistatin like 5)
- CNIH4 (cornichon family member 4)
- CCNYL1 (cyclin Y like 1)
- TAC4 (tachykinin precursor 4)
- FBN2 (fibrillin 2)
- RBBP9 (RB binding protein 9, serine hydrolase)
- AQP11 (aquaporin 11)
- PRRT3 (proline rich transmembrane protein 3)
- NOG (noggin)
- LALBA (lactalbumin alpha)
- EHBP1 (EH domain binding protein 1)
- ALCAM (activated leukocyte cell adhesion molecule)
- ACADL (acyl-CoA dehydrogenase long chain)
- GRPR (gastrin releasing peptide receptor)
- LHX9 (LIM homeobox 9)
- LRP1B (LDL receptor related protein 1B)
- ADAMTS3 (ADAM metallopeptidase with thrombospondin type 1 motif 3)
- ENSG00000273049
- CDH8 (cadherin 8)
